# PMC6824333-peerj-07-7975-s009.txt--HNF4A HNF4A

Organism: Homo sapiens
Source: Enrichr library Rummagene transcription factors
Set type: gene sets mined from supplementary tables of open-access papers
Resource: https://rummagene.com/

Genes (37):
- CEACAM5 (CEA cell adhesion molecule 5)
- CEACAM6 (CEA cell adhesion molecule 6)
- GLTP (glycolipid transfer protein)
- CYP3A43 (cytochrome P450 family 3 subfamily A member 43)
- CEACAM7 (CEA cell adhesion molecule 7)
- PSG8 (pregnancy specific beta-1-glycoprotein 8)
- PSG3 (pregnancy specific beta-1-glycoprotein 3)
- ZSWIM9 (zinc finger SWIM-type containing 9)
- PSG1 (pregnancy specific beta-1-glycoprotein 1)
- CEACAM1 (CEA cell adhesion molecule 1)
- PSG9 (pregnancy specific beta-1-glycoprotein 9)
- HSF4 (heat shock transcription factor 4)
- MITD1 (microtubule interacting and trafficking domain containing 1)
- PSG6 (pregnancy specific beta-1-glycoprotein 6)
- DRD4 (dopamine receptor D4)
- AFDN (afadin, adherens junction formation factor)
- BTBD17 (BTB domain containing 17)
- HSD17B2 (hydroxysteroid 17-beta dehydrogenase 2)
- ADAMTS5 (ADAM metallopeptidase with thrombospondin type 1 motif 5)
- KIF14 (kinesin family member 14)
- CYP3A5 (cytochrome P450 family 3 subfamily A member 5)
- PSG4 (pregnancy specific beta-1-glycoprotein 4)
- ANP32D (acidic nuclear phosphoprotein 32 family member D)
- SMLR1 (small leucine rich protein 1)
- REEP1 (receptor accessory protein 1)
- MBD4 (methyl-CpG binding domain 4, DNA glycosylase)
- MNDA (myeloid cell nuclear differentiation antigen)
- RAB1A (RAB1A, member RAS oncogene family)
- HPD (4-hydroxyphenylpyruvate dioxygenase)
- VNN1 (vanin 1)
- LY75-CD302 (LY75-CD302 readthrough)
- PYHIN1 (pyrin and HIN domain family member 1)
- CLSTN2 (calsyntenin 2)
- DNAJB11 (DnaJ heat shock protein family (Hsp40) member B11)
- AMIGO2 (adhesion molecule with Ig like domain 2)
- PSG7 (pregnancy specific beta-1-glycoprotein 7)
- LY75 (lymphocyte antigen 75)

Study: PMC6824333
